Sch59498
Homo sapiens, Probes & Drugs

Targets (10):
- PDE1A (phosphodiesterase 1A): biochemical pActivity 7.44
- PDE1B (phosphodiesterase 1B): biochemical pActivity 7.44
- PDE2A (phosphodiesterase 2A): biochemical pActivity 4.92
- PDE3A (phosphodiesterase 3A): biochemical pActivity 4.92
- PDE3B (phosphodiesterase 3B): biochemical pActivity 4.92
- PDE4A (phosphodiesterase 4A): biochemical pActivity 5.32
- PDE4B (phosphodiesterase 4B): biochemical pActivity 5.32
- PDE4C (phosphodiesterase 4C): biochemical pActivity 5.32
- PDE4D (phosphodiesterase 4D): biochemical pActivity 5.32
- PDE5A (phosphodiesterase 5A): biochemical pActivity 8.0
